Organism: Caenorhabditis elegans
Source: WormBase anatomy annotations

Genes expressed here (22):
- pag-3 (Zinc finger protein GFI1 homolog pag-3): WBPaper00002800; WBPaper00005229 | uncertain, WBPaper00005229
- inx-8 (Innexin-8): WBPaper00034741
- lgc-53 (Neur_chan_memb domain-containing protein): WBPaper00050525 | enriched, WBPaper00065841
- dop-6 (G-protein coupled receptors family 1 profile domain-containing protein): WBPaper00050525; WBPaper00060815
- lin-11 (Protein lin-11): WBPaper00060123 | enriched, WBPaper00065841
- acc-4 (Acetylcholine-gated ion channel acc-4;Ligand-Gated ion Channel): WBPaper00049020
- npr-10 (G-protein coupled receptors family 1 profile domain-containing protein): WBPaper00061871
- lgc-37 (Ligand-Gated ion Channel): WBPaper00050266
- nmr-1 (LITAF domain-containing protein): WBPaper00060815
- unc-4 (Homeobox protein unc-4): WBPaper00002281; WBPaper00004594; WBPaper00044613; 1 more | enriched, WBPaper00065841
- gab-1 (Gamma-aminobutyric acid receptor subunit beta): WBPaper00050266 | enriched, WBPaper00065841
- dkf-2 (Serine/threonine-protein kinase dkf-2): WBPaper00035080 | enriched, WBPaper00065841
- ceh-6 (Homeobox protein ceh-6): WBPaper00060123 | enriched, WBPaper00065841
- eol-1 (Decapping nuclease): WBPaper00045830
- snf-11 (Transporter): WBPaper00050266 | enriched, WBPaper00065841
- lin-41 (Protein lin-41): WBPaper00061922
- exc-7 (RRM domain-containing protein): WBPaper00058767
- nlp-3 (Neuropeptide-Like Protein): WBPaper00056096 | enriched, WBPaper00065841
- bicd-1 (Protein bicaudal D homolog): WBPaper00037977
- pdfr-1 (Calcitonin receptor-like protein 1): WBPaper00041718; WBPaper00060815
- irx-1 (Putative iroquois-class homeodomain protein irx-1): WBPaper00060123 | enriched, WBPaper00065841
- acr-5 (Acetylcholine receptor subunit alpha-type acr-5): WBPaper00060815

Genes expressed here: WBPaper00060123 (14):
zag-1, ceh-30, ceh-82, ceh-39, ceh-21, ceh-41, ceh-100, ceh-89, ceh-44, ceh-88, ceh-48, ceh-74, ceh-58, ceh-38

Genes expressed here: enriched, WBPaper00065841 (191):
ace-2, acr-2, acy-2, aprt-1, arrd-17, asic-2, B0244.5, B0361.4, B0554.7, B0563.6, bath-37, best-23, bus-1, C01A2.9, C05E11.6, C08D8.7, C25H3.20, C34B4.3, C35E7.7, C41G7.13, cdh-1, cdk-14, clc-22, clc-8, clec-90,
cnc-10, cua-1, cutl-15, D1014.13, D1014.2, dct-12, deg-1, deg-3, dmsr-7, dop-1, dsl-3, efn-4, egl-21, egl-3, F11E6.9, F13H6.5, F22F4.4, F22F7.7, F25B3.4, F26A3.5, F35C8.9, F35G2.1, F35H12.6, F40A3.7, F42A9.9,
F49H12.4, F53C3.4, F53C3.5, F53C3.6, F57H12.5, F58B4.2, F59A6.2, fars-2, fbxl-5, flp-27, flp-3, fmi-1, frpr-10, frpr-14, frpr-4, frpr-9, gap-3, gar-2, glb-10, glb-23, glb-6, glo-2, gnrr-2, gon-1, gpa-18,
grl-24, gst-25, gtnt-48, gtr-1, H23L24.1, H37A05.2, H37A05.4, ham-1, ida-1, ins-1, inx-2, jkk-1, K01A12.3, K02E10.5, K05C4.9, K07C11.7, K10C9.1, K11H12.9, kcnl-1, kel-8, kin-15, let-756, linc-81, M01H9.10, M01H9.4,
M02B1.4, M05D6.1, mec-7, mlt-9, mrp-1, ncs-6, ncx-2, ncx-3, nep-21, nep-26, nhr-46, nlp-14, nlp-35, npa-1, npr-14, npr-15, npr-20, npr-5, npr-8, nssp-1, nssp-16, nssp-39, nssp-53, ntr-2, oct-2,
osr-1, pcdr-1, pde-3, pgal-1, ptb-1, R04B3.3, R06A10.1, R06A10.5, R07D5.2, R12B2.8, rabr-2, rgef-1, rgs-1, rilp-1, rimb-1, rskn-1, rund-1, scd-2, sek-4, shw-1, siss-1, spe-15, sra-10, srb-16, srb-2,
srb-3, srd-35, sre-16, srh-34, srh-35, srr-1, srsx-20, srsx-35, T05H10.8, T10G3.8, T11F9.22, T12D8.5, T14G8.2, T19D7.5, T25B6.4, T27E4.7, tag-180, tag-191, tag-89, tkr-1, tkr-3, tmc-1, try-13, twk-3, twk-32,
unc-3, W04C9.5, W04C9.8, W07G4.5, Y42A5A.1, Y43F8B.20, Y43F8C.11, Y47A7.2, Y57A10C.8, Y57A10C.9, Y60C6A.2, ZK1307.7, ZK154.1, ZK353.10, ZK353.4, ztf-11

Structure: AVFL
Interneuron, processes in ventral cord and ring, few synapses, left side
Identifier: WBbt:0005657
Parent terms: is a AVF; is a retrovesicular ganglion neuron
